organelle membrane
Dictyostelium discoideum, Gene Ontology annotations

A membrane that is one of the two lipid bilayers of an organelle envelope or the outermost membrane of single membrane bound organelle.

Identifier: GO:0031090
Parent terms: is a membrane; part of membrane-bounded organelle
Child terms with annotated genes: endoplasmic reticulum membrane (264); vesicle membrane (210); organelle inner membrane (164); extrinsic component of organelle membrane (6); nuclear membrane (22); mitochondrial membrane (202); Golgi cisterna membrane (19); trans-Golgi network membrane (3); bounding membrane of organelle (390); perinuclear endoplasmic reticulum membrane (1)
Aspect: cellular component
Further genes annotated only to more specific terms: 811
Evidence codes: IDA direct assay

Genes annotated directly (1):
- grlJ (G-protein-coupled receptor family 3 protein 9): located in, IDA PMID:17501984
